Pathway: Fosphenytoin (Antiarrhythmic) Metabolism Pathway
Species: Homo sapiens
Database: SMPDB, Enrichment Map gene sets
Identifier: SMP0000618

Genes (4):
SNTB1, SNTA1, SCN5A, SNTB2
